response to glucagon
Macaca mulatta, Gene Ontology annotations

Any process that results in a change in state or activity of a cell or an organism (in terms of movement, secretion, enzyme production, gene expression, etc.) as a result of a glucagon stimulus.

Identifier: GO:0033762
Synonyms: response to glucagon stimulus
Parent terms: is a response to peptide hormone
Child terms with annotated genes: cellular response to glucagon stimulus (13)
Aspect: biological process
Evidence codes: IEA electronic annotation

Genes annotated directly (2):
- CRY1 (cryptochrome circadian regulator 1): involved in, IEA
- CREB1 (cAMP responsive element binding protein 1): involved in, IEA

Further genes annotated to more specific terms (13):
ADCY1, ADCY2, ADCY4, ADCY5, ADCY6, ADCY7, GCG, GCGR, GLP1R, GLP2R, PRKACA, PRKAR1A, PRKAR1B
